Organism: Mus musculus
Source: Alliance of Genome Resources curated wild-type expression
Aspect: anatomical structure

Genes expressed here (37):
- Crip2 (cysteine rich protein 2): (TS28, immunohistochemistry) PMID:21601656
- Epor (erythropoietin receptor): (TS28, immunohistochemistry) PMID:24806289
- Adgrl4 (adhesion G protein-coupled receptor L4): (TS28, knock-in reporter) PMID:28806758; (TS26, knock-in reporter) PMID:28806758; 1 more
- Lyve1 (lymphatic vessel endothelial hyaluronan receptor 1): (TS23, immunohistochemistry) PMID:22753134; (TS26, immunohistochemistry) PMID:22753134; 2 more
- Myh11 (myosin, heavy polypeptide 11, smooth muscle): (TS27, immunohistochemistry) PMID:11934868
- Sco1 (SCO1 cytochrome c oxidase assembly protein): (TS28, immunohistochemistry) PMID:20864674
- Flna (filamin, alpha): (TS28, immunohistochemistry) PMID:20549728
- Erbb2 (erb-b2 receptor tyrosine kinase 2): (TS28, immunohistochemistry) PMID:36651911
- Ednrb (endothelin receptor type B): (TS22, RNA in situ) PMID:25050930
- Eng (endoglin): (TS23, immunohistochemistry) PMID:33373688; (TS25, immunohistochemistry) PMID:33373688
- Ace2 (angiotensin converting enzyme 2): (TS28, immunohistochemistry) PMID:17340620
- Gja5 (gap junction protein, alpha 5): (TS25, immunohistochemistry) PMID:12619874; (TS28, immunohistochemistry) PMID:11922902
- Carmn (cardiac mesoderm enhancer-associated non-coding RNA): (TS24, knock-in reporter) PMID:34694145
- Rasip1 (Ras interacting protein 1): (TS28, RNA in situ) PMID:19272373
- Foxc1 (forkhead box C1): (TS28, knock-in reporter) PMID:10479458
- Grb10 (growth factor receptor bound protein 10): (TS26, knock-in reporter) PMID:34239874
- Emcn (endomucin): (TS25, immunohistochemistry) PMID:33373688
- Pald1 (phosphatase domain containing, paladin 1): (TS28, knock-in reporter) PMID:22354871
- Cd68 (CD68 antigen): (TS26, immunohistochemistry) PMID:22753134; (TS23, immunohistochemistry) PMID:22753134
- Icam2 (intercellular adhesion molecule 2): (TS21, immunohistochemistry) PMID:10892744
- Prox1 (prospero homeobox 1): (TS21, immunohistochemistry) PMID:22753134; (TS25, immunohistochemistry) PMID:22753134; 2 more
- Ostf1 (osteoclast stimulating factor 1): (TS28, knock-in reporter) PMID:28936620
- Lpar4 (lysophosphatidic acid receptor 4): (TS26, RNA in situ) PMID:20713964; (TS20, RNA in situ) PMID:20713964
- Acta2 (actin alpha 2, smooth muscle, aorta): (TS26, immunohistochemistry) PMID:27798236
- Kdr (kinase insert domain protein receptor): (TS23, immunohistochemistry) PMID:22753134; (TS26, immunohistochemistry) PMID:22753134; 6 more
- Cxcl12 (C-X-C motif chemokine ligand 12): (TS28, immunohistochemistry) PMID:18648536
- Bcas3 (BCAS3 microtubule associated cell migration factor): (TS15, immunohistochemistry) PMID:29618843
- Gata2 (GATA binding protein 2): (TS28, knock-in reporter) PMID:16461905
- Sat1 (spermidine/spermine N1-acetyl transferase 1): (TS25, RNA in situ) PMID:19389629
- Apln (apelin): (TS20, knock-in reporter) PMID:27056912
- Pecam1 (platelet/endothelial cell adhesion molecule 1): (TS15, immunohistochemistry) PMID:29618843; (TS15, immunohistochemistry) PMID:28173120; 7 more
- Notch4 (notch 4): (TS17, RNA in situ) PMID:9189758
- Pkd1 (polycystin 1, transient receptor potential channel interacting): (TS28, knock-in reporter) PMID:11593033
- Itgam (integrin alpha M): (TS25, immunohistochemistry) PMID:22753134
- Ccbe1 (collagen and calcium binding EGF domains 1): (TS21, knock-in reporter) PMID:30204931
- Cd2ap (CD2-associated protein): (TS19, immunohistochemistry) PMID:18177421
- Col15a1 (collagen, type XV, alpha 1): (TS22, immunohistochemistry) PMID:11827796; (TS21, immunohistochemistry) PMID:11827796

Further genes annotated to more specific terms (34):
Adamts10, Atoh8, Bmx, Cdh5, Crim1, Csrp2, Dach1, Dll1, Efnb2, Ephb4, Erg, F3, Foxf1, Fzd2, Gjc1, Golim4, Hey1, Heyl, Igfbp5, Itpk1, Jag1, Maob, Notch1, Nr2f2, Pdlim7,
Pitpnb, Popdc1, Synpo2l, Tagln, Tagln2, Tgfbi, Tmem100, Vasn, Wt1

Structure: heart blood vessel
Identifier: EMAPA:35397
Parent terms: is a blood vessel; part of heart
Child terms with annotated genes: coronary artery (43); cardiac vein (3)
